Phenotype: decreased threonine import
Species: Schizosaccharomyces pombe
Database: PomBase single-locus phenotype annotations
Description: A cellular process phenotype observed in the vegetative growth phase of the life cycle in which the import of threonine into the cell occurs to a lower extent than normal.
Identifier: FYPO:0001066
Synonyms: decreased L-threonine import; decreased L-threonine import across plasma membrane; decreased threonine import during vegetative growth; decreased threonine import into cell; decreased threonine uptake; reduced threonine import
Parent terms: is a abnormal threonine import; is a decreased amino acid import during vegetative growth

Genes whose perturbation gives this phenotype (1):
- pho1 (extracellular acid phosphatase Pho1): pho1-118 (unknown, Enzyme assay data) PMID:3447747
